BDP1
Homo sapiens, miEAA, miRTarBase mature

microRNAs (53):
hsa-miR-1182 hsa-miR-1184 hsa-miR-1304-3p hsa-miR-1343-3p hsa-miR-150-5p hsa-miR-183-3p hsa-miR-186-5p hsa-miR-193a-5p hsa-miR-194-3p hsa-miR-205-5p hsa-miR-215-3p hsa-miR-2681-3p hsa-miR-30b-5p hsa-miR-3120-5p hsa-miR-3133 hsa-miR-3182 hsa-miR-3614-3p hsa-miR-3646 hsa-miR-378g hsa-miR-4418 hsa-miR-4437 hsa-miR-4452 hsa-miR-4495 hsa-miR-4511 hsa-miR-4524b-3p
hsa-miR-4652-3p hsa-miR-4659a-3p hsa-miR-4659b-3p hsa-miR-4674 hsa-miR-4698 hsa-miR-4714-3p hsa-miR-4743-3p hsa-miR-4764-3p hsa-miR-4778-3p hsa-miR-4793-5p hsa-miR-509-3-5p hsa-miR-509-5p hsa-miR-5193 hsa-miR-5196-3p hsa-miR-5693 hsa-miR-6074 hsa-miR-660-3p hsa-miR-6740-3p hsa-miR-6742-3p hsa-miR-6773-3p hsa-miR-6783-3p hsa-miR-6852-5p hsa-miR-6888-3p hsa-miR-6890-3p hsa-miR-7156-3p
hsa-miR-8063 hsa-miR-939-3p hsa-miR-944
